# PMC8637626-Table 3.XLSX-Target Of Down-regulated miRNAs-Targets

Organism: Homo sapiens
Source: Enrichr library Rummagene signatures
Set type: gene sets mined from supplementary tables of open-access papers
Resource: https://rummagene.com/

Labelled down (988):
AAK1, ABCC4, ABHD15, ABHD17C, ABR, ACADM, ACAP3, ACE, ACMSD, ACTG1, ACTL10, ACYP2, ADAMTS10, ADCY6, ADCY9, ADPRH, ADRA1A, ADRB3, AGBL4, AGGF1, AIF1L, AKAP5, AKIRIN1, AKR7A2, AKR7A3,
AKR7L, AKT3, AKTIP, ALG12, ALG2, ALS2, ALX4, ANAPC16, ANGPTL6, ANKRD10, AP1G2, AP3B1, APOA4, APOA5, APOBEC3B, APOBEC3D, APOBEC3F, APOBEC3G, APOBEC3H, AQP2, AQR, ARC, ARHGAP35, ARHGDIG, ARHGEF3,
ARID3B, ARL6IP4, ASIC1, ASIC4, ASPN, ASPNAT, ASZ1, ATF1, ATF7IP2, ATG4D, ATP13A4, ATP1B3, ATP2B4, ATP2C1, ATXN2L, AXL, AZIN1, BANF1, BARHL1, BAZ2A, BBS1, BCAP31, BCAR1, BCAR3, BCO2,
BEGAIN, BEND2, BICD1, BIRC8, BLNK, BMAL1, BMP7, BMPR1A, BNC2, BRME1, BTNL9, BUB1, BZW1, C5AR1, CA10, CA9, CABLES2, CACNB1, CALB1, CALCR, CALM2, CALN1, CALR, CAMK2N2, CAMKMT,
CARD10, CARNS1, CASQ2, CAV2, CBFB, CBLC, CBX6, CCDC157, CCDC69, CCDC78, CCDC86, CCDC91, CCDC97, CCND2, CCR9, CCT8, CD28, CD302, CD40LG, CD74, CD83, CD84, CDAN1, CDC23, CDCA5,
CDH12, CDH4, CDIP1, CDK16, CDK19, CDR2L, CDV3, CDYL2, CEACAM19, CENPQ, CEP20, CERCAM, CERS5, CFAP263, CHAD, CHCHD4, CHGA, CHN2, CHST11, CHTF8, CIB2, CIDEB, CIITA, CISH, CLCF1,
CLDN11, CLDN5, CLDN8, CLDN9, CLVS1, CMPK2, CNOT2, CNTF, CNTFR, COL5A3, COL9A2, COMT, CORO2B, COX7A2L, CPA5, CPLX2, CPNE3, CRACDL, CRB1, CREBRF, CRIP3, CRK, CSGALNACT2, CSNK1A1, CSRP2,
CTBP2, CTDSP2, CTIF, CTSW, CTSZ, CUEDC1, CUL4A, CXCL13, CXCL14, CYB5B, CYBRD1, CYP11B1, CYP11B2, CYP46A1, CYSLTR2, CYTH3, CYYR1, DACT2, DAZ1, DAZ2, DAZ3, DAZ4, DAZL, DBNDD1, DCBLD2,
DCC, DCLK2, DCP2, DEDD2, DERPC, DES, DESI2, DGUOK, DIAPH1, DISP2, DLST, DMWD, DNAH12, DNAJC11, DNAJC12, DOK2, DPP6, DPP9, DPYSL5, DUSP22, DUSP5, E2F3, E2F5, EAF1, ECT2L,
EDAR, EDIL3, EDN3, EEIG1, EEIG2, EFNA4, EGLN2, EHMT2, EIF3F, ELAVL3, ELK1, ELK3, ELOVL1, EMCN, ENO2, ENTHD1, ENTREP3, EPDR1, EPHX3, EPS15, EREG, ERF, ERGIC1, ESPN, ETNK1,
EVI5L, EYA2, FABP2, FABP7, FAM107A, FAM107B, FAM131B, FAM167B, FAM216A, FAM47A, FAM47B, FAM47C, FAM47DP, FAM47E, FAM47E-STBD1, FAM53C, FAM76A, FAM78A, FAM81A, FASLG, FBXO31, FBXO40, FBXO41, FBXO6, FBXW11,
FBXW5, FBXW7, FCER1G, FCGR2A, FGF1, FGF18, FHDC1, FHIP2A, FHL3, FIZ1, FKBP10, FKBP1A, FKBP1C, FKBP7, FMNL2, FMR1, FNBP1L, FNDC3B, FNDC4, FOXL1, FOXN2, FOXP4, FRMPD3, FUT4, FXN,
FZD3, FZD5, GAB3, GALNT10, GAPDH, GAS1, GATAD2B, GCSAM, GGA3, GIGYF1, GIPC3, GLIPR1L2, GLP1R, GLRX, GML, GNA13, GNAI2, GNAQ, GOLT1B, GORASP1, GP2, GPALPP1, GPD1, GPR17, GPR173,
GPR68, GPRC5B, GRHL1, GRID2, GRIK3, GTF2F2, HADHA, HAPLN4, HCN3, HDAC7, HECTD2, HECTD3, HES1, HES2, HEYL, HIGD1A, HIP1, HIRIP3, HMG20B, HMMR, HNRNPF, HOGA1, HOXB5, HOXC5, HOXC6,
HRH4, HSPA13, HSPA4L, HTR2A, HTR5A, HYAL1, ICOS, IGDCC3, IGFBP5, IL33, IL36G, IMPA2, INHBA, INHBB, INSIG1, INSM1, IP6K2, IQCK, IQSEC2, IQSEC3, IRAG2, ISLR, ITFG1, ITGAE, ITPRIP,
IYD, JPH4, KANSL1L, KANSL2, KAT2B, KAT7, KAT8, KATNBL1, KBTBD4, KCNA1, KCNC1, KCND1, KCNE2, KCNH7, KCNJ10, KCNK10, KCNK3, KCTD15, KDELR3, KDM6A, KHSRP, KIF24, KIRREL2, KLF3, KLF4,
KLHL1, KMT2E, KNOP1, KPNA3, KPNA4, KRT1, KRT222, KRT78, KRT85, KRTAP10-1, KRTAP10-10, KRTAP10-11, KRTAP10-12, KRTAP10-2, KRTAP10-3, KRTAP10-4, KRTAP10-5, KRTAP10-6, KRTAP10-8, KRTAP10-9, KSR2, L1CAM, L1TD1, LARP1, LCE3A,
LCE3B, LCE3C, LCE3D, LCE3E, LCLAT1, LDLRAP1, LGI1, LIG4, LIMD1, LLPH, LMX1B, LRIF1, LRP12, LRRC10, LRTOMT, LSM2, LUM, LUZP1, LYSET, LZTS3, MAGI2, MAN2B1, MAP1A, MAP2K1, MAP3K5,
MAP4K3, MAP6D1, MAPK10, MAPK4, MAPK8IP3, MARCKSL1, MAST3, MAT1A, MCM8, MCTP1, MED1, MED29, MED4, MED9, MEP1A, METTL21A, MEX3C, MFF, MGLL, MIB1, MICAL1, MIDN, MIER1, MIMS1, MIP,
MN1, MOB1B, MOB3A, MORN3, MORN4, MPDZ, MPP3, MPPED2, MPRIP, MPZ, MRPL35, MRPL44, MRTO4, MSI1, MSX1, MTMR10, MTMR9, MTOR, MTRF1L, MUC15, MUC6, MYD88, MYF5, MYLK2, MYOZ2,
MYPOP, MYRIP, MZT2A, MZT2B, N4BP2L2, NAA50, NAALADL2, NABP1, NACC1, NAP1L5, NAPA, NBR1, NCALD, NCAM1, NCBP1, NCDN, NCKIPSD, NCOR1, NDC1, NDST3, NDUFA5, NELL2, NEUROD2, NEUROG1, NFASC,
NFATC4, NFIX, NFYB, NGFR, NHERF1, NHLH1, NIPSNAP1, NKTR, NLRP12, NME4, NMNAT2, NOVA2, NPHS2, NPPA, NPRL3, NPTN, NPTXR, NR1I3, NREP, NRF1, NRG1, NRGN, NRIP2, NRIP3, NRSN1,
NSG2, NSUN7, NUDT13, NUDT5, NUP160, NYAP1, OAF, OCA2, ODAD1, OLFM3, OLFML1, OLFML2A, OMG, OPN5, OR12D3, OR2H1, ORAI2, OSBP2, OSBPL8, OTUD1, OXSR1, P2RX6, P2RY12, PA2G4, PABPC5,
PACS1, PAK1, PAQR9, PAX5, PCDHB4, PCGF2, PDCD10, PDE1C, PDE6H, PDGFRB, PDHX, PDZRN3, PEG10, PELI3, PER2, PEX5L, PGAM1, PGAM4, PGM2L1, PGRMC2, PHACTR2, PHF2, PHF5A, PHF6, PHF8,
PHTF2, PHYHIP, PIGA, PIK3C2A, PIP4K2A, PIP4K2B, PIP5K1A, PIWIL1, PLA2G12A, PLA2G2F, PLA2G4A, PLA2G6, PLAAT5, PLAC8L1, PLEK2, PLEKHF2, PLEKHS1, PODN, POGZ, POLR2J, POLR2J2, POLR2J3, POU2F2, PPARA, PPFIA4,
PPM1A, PPM1G, PPP1R10, PPP1R12C, PPP1R13L, PPP1R3E, PPP2R1A, PPP2R1B, PPP4C, PPTC7, PRAP1, PRDM13, PRDM16, PRELID2, PREP, PRKACA, PRKACB, PRKAR1A, PRKAR1B, PRKCG, PRKD1, PRKD2, PROX2, PRPF38B, PRR11,
PRR13, PRR23A, PRR23B, PRR23C, PRX, PSD, PSMC4, PTBP1, PTGFR, PTP4A2, PTPN5, PTPRT, QKI, RAB11FIP1, RAB1B, RAB1C, RAB30, RAB31, RAB5B, RABGAP1L, RAD23B, RAD51B, RALGAPB, RALGPS2, RAN,
RAP1A, RAP2A, RARB, RARRES2, RASD2, RASSF2, RASSF4, RBBP9, RBM11, RBM14, RBM14-RBM4, RBM15B, RBM44, RD3, REG3G, RELL1, RFX1, RGS1, RGS4, RHAG, RHOA, RHOJ, RHOQ, RHPN2, RHPN2P1,
RIBC1, RING1, RNF103, RNF128, RNF144B, RNF169, RNF185, RNF20, RNF26, RNPS1, RPL32, RPRD1A, RPS6KA3, RRAS, RTF1, S1PR2, S1PR3, SAMD10, SAMD12, SAMD4B, SAMSN1, SCAF1, SCAI, SCAMP4, SCAMP5,
SCARA3, SCARB1, SCIMP, SCN2B, SCN3B, SCN4A, SCRT2, SDC1, SDC3, SDE2, SDHD, SDK1, SEPHS1, SEPTIN3, SEPTIN5, SERINC5, SF3A2, SFRP2, SFXN5, SGIP1, SGSM3, SH3BGRL3, SHC1, SHC4, SHISA6,
SHOC2, SIDT2, SIGLEC10, SIGLEC11, SIGLEC16, SIPA1L2, SIRPB1, SIRPG, SIRT1, SIRT2, SIRT5, SKIL, SLC14A2, SLC16A1, SLC16A2, SLC23A3, SLC25A23, SLC25A37, SLC27A4, SLC35A1, SLC35D2, SLC35E1, SLC38A7, SLC39A13, SLC5A9,
SLC6A17, SLC6A6, SLC6A9, SLC7A1, SLC9A5, SLCO3A1, SLITRK6, SMARCC2, SMG1, SMG7, SMIM20, SMIM3, SMPD3, SNCB, SNX10, SNX20, SNX33, SORBS3, SOX1, SOX17, SPACDR, SPATA2, SPCS2, SPOCK3, SPRED1,
SPRED3, SPRING1, SPRY4, SPTB, SRCAP, SRP9, SRRM2, SRSF6, ST3GAL1, STAC2, STC1, STIM1, STK39, STK40, STMN1, STMND1, STRADB, STRAP, STRN, STXBP1, SUFU, SULF1, SURF4, SV2A, SVIL,
SYNGAP1, SYP, SYT4, SZT2, TAB1, TAB3, TAF15, TAF6, TAFA1, TAFA3, TAFA4, TANC2, TANGO2, TAOK1, TBCC, TBPL2, TBX10, TEAD3, TESK1, TET3, TFPI, TIMD4, TKTL1, TLN1, TM2D2,
TMED7, TMED7-TICAM2, TMEM127, TMEM170A, TMEM174, TMEM179B, TMEM18, TMEM184A, TMEM255A, TMEM47, TMEM67, TMOD2, TMPRSS11A, TMPRSS15, TMTC3, TMUB2, TNFAIP1, TNFSF12, TNFSF12-TNFSF13, TNKS, TNPO1, TNRC18, TNRC6A, TNS1, TOM1L2,
TOMM34, TOMT, TOX, TP53INP2, TP73, TPD52, TPM4, TPMT, TPO, TPPP, TPRG1L, TRAM2, TRAPPC3L, TRIM3, TRIM60, TRIM66, TRIM67, TRMT10A, TRPV4, TRUB1, TSPAN11, TSPAN18, TSPAN31, TSPAN7, TSPYL5,
TTBK1, TTC7B, TTC9, TTPA, TTYH3, TWF1, UBE2O, UBE2QL1, UBE2Z, UBL4A, UBXN4, UGT2A3, UGT3A1, UGT3A2, UNC119, UNC13C, UNC13D, UQCC6, URI1, URM1, USB1, USF2, USO1, USP43, USP48,
VAMP2, VASH1, VAT1, VCAM1, VPS26A, VSNL1, VWA3A, WBP2NL, WDR45B, WDR46, WDR64, WDTC1, WEE1, WIPF2, WRN, WWP1, XDH, XIAP, YARS1, YWHAQ, YWHAZ, YY1, ZBTB39, ZBTB7A, ZBTB8A,
ZDHHC3, ZFAT, ZFP14, ZIC2, ZKSCAN7, ZNF117, ZNF267, ZNF280B, ZNF286A, ZNF286B, ZNF329, ZNF45, ZNF490, ZNF512B, ZNF516, ZNF518B, ZNF595, ZNF609, ZNF618, ZNF629, ZNF664, ZNF667, ZNF708, ZNF716, ZNF718,
ZNF726, ZNF728, ZNF732, ZNF800, ZNF831, ZNF836, ZNF841, ZNF852, ZNF880, ZNF90, ZNRF3, ZRANB2, ZZZ3

Study: PMC8637626
